Curated Gene Ontology annotations of one organism
Evidence codes: ISS sequence or structural similarity

(S)-2-hydroxyglutarate dehydrogenase activity (molecular function, GO:0047545)
- lhgO (L-2-hydroxyglutarate dehydrogenase): enables, ISS

Organism: Achromobacter aegrifaciens
